# Pituitary stalk interruption syndrome

Organism: Homo sapiens
Source: DisGeNET, all sources
Class: Disease or Syndrome

Score 0.3 or more (7):
GPR161 ROBO1 HESX1 PROKR2 CDON WDR11 LHX4

Score below 0.1, mostly text-mined (9):
POMC GH1 OTX2 SOX3 GLI2 SIX3 DCHS1 KIF14 CCDC88C

UMLS: C4053775
